Set: Estriol
Species: Homo sapiens
Database: Harmonizome dataset CTD Gene-Chemical Interactions
Link: http://ctdbase.org/detail.go?type=chem&acc=D004964
Set type: chemical
Association: gene-chemical associations by manual literature curation
Measurement: association by literature curation

Genes (42):
ABCB1, ABCG2, AFP, AGER, ALB, AR, CCNE1, CD274, CD276, CD80, CD86, CYP1A1, ESR1, ESR2, F10, IFNG, IL4, IL6, MAPK1, MAPK3, NOS2, NOS3, NPPC, PDCD1LG2, PRL,
RELA, SHBG, SULT1E1, TBX19, TNF, TYR, UGT1A1, UGT1A10, UGT1A3, UGT1A7, UGT1A8, UGT2B11, UGT2B15, UGT2B4, UGT2B7, VCAM1, VTCN1
